# negative regulation of translation

Organism: Rattus norvegicus
Source: Gene Ontology annotations
Aspect: biological process
Evidence codes: IBA biological aspect of ancestor; IDA direct assay; IEA electronic annotation; IMP mutant phenotype; ISO sequence orthology; ISS sequence or structural similarity; NAS non-traceable author statement

Any process that stops, prevents, or reduces the frequency, rate or extent of the chemical reactions and pathways resulting in the formation of proteins by the translation of mRNA or circRNA.

Genes annotated directly (31):
- Btg2 (BTG anti-proliferation factor 2): involved in, ISS; IEA; ISO
- Caprin1 (cell cycle associated protein 1): involved in, IDA PMID:20516077; ISO
- Cpeb1 (cytoplasmic polyadenylation element binding protein 1): involved in, IMP PMID:23360795; IEA
- Cpeb3 (cytoplasmic polyadenylation element binding protein 3): acts upstream of or within, ISO | involved in, IEA; ISO
- Ddx6 (DEAD-box helicase 6): involved in, IBA; IEA; ISO
- Dhx36 (DEAH-box helicase 36): involved in, ISS; IEA; ISO
- Eif2ak2 (eukaryotic translation initiation factor 2-alpha kinase 2): involved in, IBA; ISO
- Eif2ak3 (eukaryotic translation initiation factor 2 alpha kinase 3): acts upstream of or within, ISO | involved in, IBA; ISO
- Eif4enif1 (eukaryotic translation initiation factor 4E nuclear import factor 1): acts upstream of or within, ISO | involved in, IEA; ISO
- Fxr1 (FMR1 autosomal homolog 1): acts upstream of or within, ISO | involved in, ISS; ISO
- Gigyf2 (GRB10 interacting GYF protein 2): acts upstream of or within, ISO | involved in, ISO
- Inpp5e (inositol polyphosphate-5-phosphatase E): involved in, IDA PMID:21436142
- Ireb2 (iron responsive element binding protein 2): involved in, IDA PMID:7523370; IEA
- Mir448 (microRNA 448): acts upstream of or within, ISO | involved in, IEA
- Mvk (mevalonate kinase): involved in, IDA PMID:16263716
- Nanos3 (nanos C2HC-type zinc finger 3): involved in, IBA; ISO
- Paip2 (poly(A) binding protein interacting protein 2): acts upstream of or within, ISO | involved in, IBA
- Prkaa1 (protein kinase AMP-activated catalytic subunit alpha 1): involved in, NAS PMID:12194824
- Prkca (protein kinase C, alpha): involved in, IMP PMID:16556598
- Ptgfrn (prostaglandin F2 receptor inhibitor): involved in, NAS PMID:8804121
- Rack1 (receptor for activated C kinase 1): involved in, IMP PMID:15340087
- Rara (retinoic acid receptor, alpha): involved in, IDA PMID:19073915
- Rgn (regucalcin): involved in, IDA PMID:2280766
- Rgs2 (regulator of G-protein signaling 2): involved in, IMP PMID:24576550
- Rida (reactive intermediate imine deaminase A): involved in, IDA PMID:10400702; IBA
- Rpl13a (ribosomal protein L13A): involved in, ISS; IBA; ISO
- Tia1 (TIA1 cytotoxic granule-associated RNA binding protein): acts upstream of or within, ISO | involved in, IEA; ISO
- Xrn1 (5'-3' exoribonuclease 1): involved in, IMP PMID:25797256
- Ybx1 (Y box binding protein 1): involved in, ISS
- Zar1 (zygote arrest 1): involved in, ISS; IBA; IEA; ISO
- Zar1l (zygote arrest 1-like): involved in, IBA; IEA; ISO

Genes annotated directly: involved in, IEA; ISO (14):
Calr Cnot1 Eif4a3 Enc1 Eprs1 Helz Igf2bp1 Igf2bp2 Igfbp5 Larp1 Lsm14a Prg3 Rbm4 Trim71

Genes annotated directly: acts upstream of or within, ISO (7):
- Celf1 (CUGBP, Elav-like family member 1)
- Eif2ak4 (eukaryotic translation initiation factor 2 alpha kinase 4)
- Eif4e (eukaryotic translation initiation factor 4E)
- Eif4e2 (eukaryotic translation initiation factor 4E family member 2)
- Mir1a-1 (microRNA 1a-1)
- Mir7b (microRNA 7b)
- Ybx2 (Y box binding protein 2)

Genes annotated directly: involved in, IBA (4):
Mrpl13 Cnot10 Patl2 Patl1

Genes annotated directly: involved in, IEA (11):
- Aco1 (aconitase 1)
- Cirbp (cold inducible RNA binding protein)
- Cyfip1 (cytoplasmic FMR1 interacting protein 1)
- Pura (purine rich element binding protein A)
- Purb (purine rich element binding protein B)
- Rps3l1 (ribosomal protein S3 like 1)
- Samd4a (sterile alpha motif domain containing 4A)
- Samd4b (sterile alpha motif domain containing 4B)
- Zfp36l1 (zinc finger protein 36, C3H type-like 1)
- Zfp36l2 (zinc finger protein 36, C3H type-like 2)
- Zfp36l3 (zinc finger protein 36, C3H type-like 3)

Genes annotated directly: involved in, ISO (24):
Pus7, LOC102553861, Gapdh, Rnf139, Prkch, Csnk2a1, Zfp36, Dapk3, Nanos2, Eif4ebp1, Lin28a, Shmt1, Dhfr, Nanos1, Otud6b, Syncrip, Rps3, Dapk1, Tyms, Pcif1, Ddx3x, Ifrd2, Nucleolin, Gzmb

Genes annotated directly: involved in, ISS; ISO (7):
Wt1, Serbp1, Tob1, Qki, Grb7, Fmr1, Ilf3

Further genes annotated to more specific terms (135):
- Eif4ebp2 (eukaryotic translation initiation factor 4E binding protein 2)
- Habp4 (hyaluronan binding protein 4)
- Mir214 (microRNA 214)
- Mir9-2 (microRNA 9-2)
- Mir143 (microRNA 143)
- Mir499a (microRNA 499a)
- Mir204 (microRNA 204)
- Mir9-3 (microRNA 9-3)
- Mir200b (microRNA 200b)
- Bank1 (B-cell scaffold protein with ankyrin repeats 1)
- Mir103a1 (microRNA 103a-1)
- Alkbh3 (alkB homolog 3, alpha-ketoglutarate-dependent dioxygenase)
- Mir153 (microRNA 153)
- Mir299a (microRNA 299B)
- Mir107 (microRNA 107)
- Ang (angiogenin)
- Wtip (WT1 interacting protein)
- Mir128-1 (microRNA 128-1)
- Mir15b (microRNA 15b)
- Mirlet7g (microRNA let-7g)
- Mir877 (microRNA 877)
- Cpeb4 (cytoplasmic polyadenylation element binding protein 4)
- Mir218-2 (microRNA 218-2)
- Mir503-2 (microRNA mir-503-2)
- Eif6 (eukaryotic translation initiation factor 6)
- Unk (unk zinc finger)
- Ago1 (argonaute RISC component 1)
- Mirlet7a-2 (microRNA let-7a-2)
- Dapl1 (death associated protein-like 1)
- Mir322-2 (microRNA mir-322-2)
- Sesn2 (sestrin 2)
- Pml (PML nuclear body scaffold)
- Eif4ebp3 (eukaryotic translation initiation factor 4E binding protein 3)
- Atf4 (activating transcription factor 4)
- Mir145 (microRNA 145)
- Mir148b (microRNA 148b)
- Mir28 (microRNA 28)
- Mir106a (microRNA 106a)
- Mir212 (microRNA 212)
- Mir27b (microRNA 27b)
- Parp16 (poly (ADP-ribose) polymerase family, member 16)
- Mir126a (microRNA 126a)
- Ago3 (argonaute RISC catalytic component 3)
- Mir9-1 (microRNA 9-1)
- Mirlet7b (microRNA let-7b)
- Mir298 (microRNA 298)
- Mir148a (microRNA 148a)
- Mir221 (microRNA 221)
- Mir128-2 (microRNA 128-2)
- Mir29a (microRNA 29a)
- Mir365b (microRNA 365b)
- Mir106b (microRNA 106b)
- Mir186 (microRNA 186)
- Mirlet7a1 (microRNA let-7a-1)
- Mir125b2 (microRNA 125b-2)
- Mir181a2 (microRNA 181a-2)
- Mir1 (microRNA 1)
- Mir503 (microRNA 503)
- Mir181d (microRNA 181d)
- Mir200c (microRNA 200c)
- Mir181c (microRNA 181c)
- Mir125a (microRNA 125a)
- Mir346 (microRNA 346)
- Mirlet7c-1 (microRNA let-7c)
- Mir125b1 (microRNA 125b-1)
- Mir27a (microRNA 27a)
- Mir181a-1 (microRNA 181a-1)
- Mir181b2 (microRNA 181b-2)
- Mir24-1 (microRNA 24-1)
- Mir92a2 (microRNA 92a-2)
- Dnajc3 (DnaJ heat shock protein family (Hsp40) member C3)
- Map3k20 (mitogen-activated protein kinase kinase kinase 20)
- Mirlet7i (microRNA let-7i)
- Mir31 (microRNA 31)
- Mir218-1 (microRNA 218-1)
- Mir92a1 (microRNA 92a-1)
- Mir101-2 (microRNA 101-2)
- Tnrc6b (trinucleotide repeat containing adaptor 6B)
- Mir138-1 (microRNA 138-1)
- Ago2 (argonaute RISC catalytic component 2)
- Mir29b2 (microRNA 29b-2)
- Cpeb2 (cytoplasmic polyadenylation element binding protein 2)
- Mir141 (microRNA 141)
- Mir101a (microRNA 101a)
- Mir182 (microRNA 182)
- Mir103a2 (microRNA 103a-2)
- Mir21 (microRNA 21)
- Mir875 (microRNA 875)
- Mir17 (microRNA 17)
- Mir210 (microRNA 210)
- Mir19b1 (microRNA 19b-1)
- Mir16-2 (microRNA 16-2)
- Eif4g1 (eukaryotic translation initiation factor 4 gamma 1)
- Mir322 (microRNA 322)
- Mir132 (microRNA 132)
- Mir98 (microRNA 98)
- Mir205 (microRNA 205)
- Scrib (scribble planar cell polarity protein)
- Limd1 (LIM domain containing 1)
- Tpr (translocated promoter region, nuclear basket protein)
- Mir10b (microRNA 10b)
- Nmnat2 (nicotinamide nucleotide adenylyltransferase 2)
- Mir222 (microRNA 222)
- Mir19b2 (microRNA 19b-2)
- Srp9 (signal recognition particle 9)
- Dap (death-associated protein)
- Tnrc6a (trinucleotide repeat containing adaptor 6A)
- Mir26b (microRNA 26b)
- Mir146a (microRNA 146a)
- Rbm24 (RNA binding motif protein 24)
- Malsu1 (mitochondrial assembly of ribosomal large subunit 1)
- Mir874 (microRNA 874)
- Mir208a (microRNA 208a)
- Mir144 (microRNA 144)
- Ago4 (argonaute RISC component 4)
- Mir24-2 (microRNA 24-2)
- Mir181b1 (microRNA 181b-1)
- Shfl (shiftless antiviral inhibitor of ribosomal frameshifting)
- Mir134 (microRNA 134)
- Paip2b (poly(A) binding protein interacting protein 2B)
- Mir96 (microRNA 96)
- Mir20a (microRNA 20a)
- Zfp598 (zinc finger protein 598)
- Mir138-2 (microRNA 138-2)
- Eif2s1 (eukaryotic translation initiation factor 2 subunit alpha)
- Htatip2 (HIV-1 Tat interactive protein 2)
- Mirlet7c-2 (microRNA let-7a-3)
- Mir100 (microRNA 100)
- Hhex (hematopoietically expressed homeobox)
- Mir345 (microRNA 345)
- Ajuba (ajuba LIM protein)
- Mir135b (microRNA 135b)
- Mir133b (microRNA 133b)
- Mir29b1 (microRNA 29b-1)
- Mir29b-3 (microRNA mir-29b-3)

Identifier: GO:0017148
Synonyms: down regulation of protein biosynthetic process; down-regulation of protein biosynthetic process; downregulation of protein biosynthetic process; negative regulation of protein anabolism; negative regulation of protein biosynthesis; negative regulation of protein biosynthetic process
Parent terms: is a regulation of translation; is a negative regulation of gene expression; is a negative regulation of protein metabolic process
Regulates: negatively regulates translation
Child terms with annotated genes: negative regulation of translation in response to stress (7); miRNA-mediated gene silencing by inhibition of translation (113); negative regulation of translational elongation (6); negative regulation of translational initiation (22); negative regulation of mitochondrial translation (1); negative regulation of cytoplasmic translation (16)
